Organism: Homo sapiens
Source: Enrichr library lncHUB lncRNA Co-Expression
Set type: genes whose expression correlates most with the named gene across public RNA-seq samples
Resource: https://amp.pharm.mssm.edu/lnchub/

Genes (100):
- GPD1 (glycerol-3-phosphate dehydrogenase 1)
- CIDEC (cell death inducing DFFA like effector c)
- GPAM (glycerol-3-phosphate acyltransferase, mitochondrial)
- C14orf180 (chromosome 14 open reading frame 180)
- EBF1 (EBF transcription factor 1)
- ASB4 (ankyrin repeat and SOCS box containing 4)
- MC2R (melanocortin 2 receptor)
- ASB17 (ankyrin repeat and SOCS box containing 17)
- MVK (mevalonate kinase)
- MGARP (mitochondria localized glutamic acid rich protein)
- HMGCS1 (3-hydroxy-3-methylglutaryl-CoA synthase 1)
- GHR (growth hormone receptor)
- DPT (dermatopontin)
- PCOLCE2 (procollagen C-endopeptidase enhancer 2)
- FATE1 (fetal and adult testis expressed 1)
- MRAP (melanocortin 2 receptor accessory protein)
- PLBD2 (phospholipase B domain containing 2)
- ECM2 (extracellular matrix protein 2)
- SH3BP5 (SH3 domain binding protein 5)
- NR5A1 (nuclear receptor subfamily 5 group A member 1)
- LDLR (low density lipoprotein receptor)
- SIGLEC11 (sialic acid binding Ig like lectin 11)
- LONP1 (lon peptidase 1, mitochondrial)
- TRARG1 (trafficking regulator of GLUT4 (SLC2A4) 1 (gene/pseudogene))
- ELMOD3 (ELMO domain containing 3)
- CLMP (CXADR like cell adhesion molecule)
- ADIPOQ (adiponectin, C1Q and collagen domain containing)
- AMHR2 (anti-Mullerian hormone receptor type 2)
- HMGCR (3-hydroxy-3-methylglutaryl-CoA reductase)
- GSTA3 (glutathione S-transferase alpha 3)
- LPL (lipoprotein lipase)
- C2CD2 (C2 calcium dependent domain containing 2)
- ITSN1 (intersectin 1)
- MSMO1 (methylsterol monooxygenase 1)
- FABP4 (fatty acid binding protein 4)
- ACVR1C (activin A receptor type 1C)
- SIK2 (salt inducible kinase 2)
- MOB4 (MOB family member 4, phocein)
- SCARB1 (scavenger receptor class B member 1)
- SPMIP5 (sperm microtubule inner protein 5)
- SMIM10L2A (small integral membrane protein 10 like 2A)
- AQP7 (aquaporin 7)
- ACAT2 (acetyl-CoA acetyltransferase 2)
- FDX1 (ferredoxin 1)
- NDN (necdin, MAGE family member)
- AIFM2 (AIF family member 2, ferroptosis suppressor)
- DDR2 (discoidin domain receptor tyrosine kinase 2)
- CYP21A2 (cytochrome P450 family 21 subfamily A member 2)
- PEG3 (paternally expressed 3)
- RETSAT (retinol saturase)
- PALMD (palmdelphin)
- PRKACA (protein kinase cAMP-activated catalytic subunit alpha)
- NIPSNAP3B (nipsnap homolog 3B)
- ABCD2 (ATP binding cassette subfamily D member 2)
- GRAMD1B (GRAM domain containing 1B)
- GPR146 (G protein-coupled receptor 146)
- PLIN1 (perilipin 1)
- PLIN4 (perilipin 4)
- CYP11A1 (cytochrome P450 family 11 subfamily A member 1)
- TAFA4 (TAFA chemokine like family member 4)
- SVEP1 (sushi, von Willebrand factor type A, EGF and pentraxin domain containing 1)
- KCNIP2 (potassium voltage-gated channel interacting protein 2)
- SEMA3G (semaphorin 3G)
- CIDEA (cell death inducing DFFA like effector a)
- CD36 (CD36 molecule (CD36 blood group))
- NPTX2 (neuronal pentraxin 2)
- CYP17A1 (cytochrome P450 family 17 subfamily A member 1)
- SERPINA5 (serpin family A member 5)
- CD300LG (CD300 molecule like family member g)
- PLAAT5 (phospholipase A and acyltransferase 5)
- KCNK3 (potassium two pore domain channel subfamily K member 3)
- QPCT (glutaminyl-peptide cyclotransferase)
- EML6 (EMAP like 6)
- SLC19A3 (solute carrier family 19 member 3)
- DGAT2 (diacylglycerol O-acyltransferase 2)
- DEFB132 (defensin beta 132)
- PNPLA2 (patatin like domain 2, triacylglycerol lipase)
- PRKAR2B (protein kinase cAMP-dependent type II regulatory subunit beta)
- ACACB (acetyl-CoA carboxylase beta)
- ALKAL2 (ALK and LTK ligand 2)
- AOC3 (amine oxidase copper containing 3)
- PDE2A (phosphodiesterase 2A)
- CYB5B (cytochrome b5 type B)
- MMD (monocyte to macrophage differentiation associated)
- CCDC69 (coiled-coil domain containing 69)
- STAR (steroidogenic acute regulatory protein)
- KLHDC8B (kelch domain containing 8B)
- LYVE1 (lymphatic vessel endothelial hyaluronan receptor 1)
- MAMSTR (MEF2 activating motif and SAP domain containing transcriptional regulator)
- LEP (leptin)
- CLRN1 (clarin 1)
- GYG2 (glycogenin 2)
- INHA (inhibin subunit alpha)
- ASH2L (ASH2 like, histone lysine methyltransferase complex subunit)
- LGALS12 (galectin 12)
- MAP3K15 (mitogen-activated protein kinase kinase kinase 15)
- FDXR (ferredoxin reductase)
- LIPE (lipase E, hormone sensitive type)
- MAGEL2 (MAGE family member L2)
- CIMIP2B (ciliary microtubule inner protein 2B)

Gene set: LINC02237
